Organism: Homo sapiens
Source: Enrichr library PFOCR Pathways 2023
Set type: genes read from a pathway figure of a published paper
Resource: https://pfocr.wikipathways.org/

Genes (13):
MAK, MMP1, MMP12, MMP13, MMP1A, MMP2, MMP3, MMP7, MMP9, MTOR, TIMP1, TIMP2, TIMP3

Gene set: PMC7767220 F4
Study: PMC7767220
